Disease: retinitis pigmentosa 60
Species: Mus musculus
Database: Alliance of Genome Resources disease annotations
Description: A retinitis pigmentosa that has material basis in mutation in the PRPF6 gene on chromosome 20q13.33.
Identifier: DOID:0110411
Synonyms: RP60
Parent terms: is a autosomal dominant disease; is a retinitis pigmentosa
Evidence codes: IEA electronic annotation

Associated genes (1):
- Prpf6 (pre-mRNA splicing factor 6): implicated via orthology, IEA based on PRPF6 (Hsa)
